Organism: Caenorhabditis elegans
Source: Gene Ontology annotations
Aspect: biological process
Evidence codes: IGI genetic interaction; IMP mutant phenotype

Genes annotated directly (3):
- fos-1 (Transcription factor fos-1): involved in, IMP PMID:23437011
- vhp-1 (Tyrosine-protein phosphatase vhp-1;protein-tyrosine-phosphatase): involved in, IMP PMID:23437011
- hda-1 (Histone deacetylase 1): involved in, IGI with kgb-1 PMID:23437011

GO term: negative regulation of stress response to copper ion
Any process that stops, prevents or reduces the frequency, rate or extent of stress response to copper ion.
Identifier: GO:1903854
Synonyms: down regulation of response to copper ion stress; down regulation of stress response to copper ion; down-regulation of response to copper ion stress; down-regulation of stress response to copper ion; downregulation of response to copper ion stress; downregulation of stress response to copper ion
Parent terms: is a negative regulation of response to stimulus; is a regulation of stress response to copper ion
Regulates: negatively regulates stress response to copper ion
